Organism: Rattus norvegicus
Source: miEAA, GO Annotations indirect mature

microRNAs (2):
rno-miR-29a-3p rno-miR-21-5p

microRNA set: brain-derived neurotrophic factor receptor signaling pathway (GO:0031547)
